Organism: Mus musculus
Source: miEAA, miRTarBase mature

microRNAs (3):
- mmu-miR-343
- mmu-miR-707
- mmu-miR-3473c

microRNA set: Riok2
